TG(20:3(5Z,8Z,11Z)/o-18:0/20:4(5Z,8Z,11Z,14Z))
Homo sapiens, Harmonizome dataset HMDB Metabolites of Enzymes

Link: http://www.hmdb.ca/metabolites/HMDB51398
Set type: metabolite
Association: protein-metabolite associations by manual literature curation
Measurement: association by literature curation

Genes (34):
- MTTP (microsomal triglyceride transfer protein)
- CES1 (carboxylesterase 1)
- P4HB (prolyl 4-hydroxylase subunit beta)
- PNPLA4 (patatin like domain 4, phospholipase and triacylglycerol lipase)
- APOB (apolipoprotein B)
- MGLL (monoglyceride lipase)
- SLC27A1 (solute carrier family 27 member 1)
- CPT1A (carnitine palmitoyltransferase 1A)
- CPT1B (carnitine palmitoyltransferase 1B)
- DGAT1 (diacylglycerol O-acyltransferase 1)
- CD36 (CD36 molecule (CD36 blood group))
- LIPG (lipase G, endothelial type)
- MOGAT1 (monoacylglycerol O-acyltransferase 1)
- CEL (carboxyl ester lipase)
- APOE (apolipoprotein E)
- CETP (cholesteryl ester transfer protein)
- PNLIP (pancreatic lipase)
- PLB1 (phospholipase B1)
- LIPC (lipase C, hepatic type)
- APOA5 (apolipoprotein A5)
- PNLIPRP2 (pancreatic lipase related protein 2 (gene/pseudogene))
- APOA4 (apolipoprotein A4)
- PNPLA3 (patatin like domain 3, 1-acylglycerol-3-phosphate O-acyltransferase)
- LIPE (lipase E, hormone sensitive type)
- LIPA (lipase A, lysosomal acid type)
- PNLIPRP1 (pancreatic lipase related protein 1)
- MOGAT2 (monoacylglycerol O-acyltransferase 2)
- LIPF (lipase F, gastric type)
- APOA1 (apolipoprotein A1)
- MOGAT3 (monoacylglycerol O-acyltransferase 3)
- CPT2 (carnitine palmitoyltransferase 2)
- APOC3 (apolipoprotein C3)
- LPL (lipoprotein lipase)
- DGAT2 (diacylglycerol O-acyltransferase 2)
